Drug targets in DrugBank (Homo sapiens), target genes, then the drug

IFNAR2, IFNAR1: Peginterferon alfa-2b
IFNG: Emapalumab
IFNG: Fontolizumab
IFNG, FAH, ME2: Fumaric acid
IFNG, RELA, IL1B: Glucosamine
IFNG: TAK-603
IFNG: VIR201
IFNGR1, IFNGR2: Interferon gamma-1b
IGF1, PPARA: N,N-Bis(3-(D-gluconamido)propyl)deoxycholamide
IGF1, MAOB: N-Dodecyl-N,N-Dimethyl-3-Ammonio-1-Propanesulfonate
IGF1R: (4Z)-6-bromo-4-({[4-(pyrrolidin-1-ylmethyl)phenyl]amino}methylidene)isoquinoline-1,3(2H,4H)-dione
IGF1R: 3-[5-(1H-IMIDAZOL-1-YL)-7-METHYL-1H-BENZIMIDAZOL-2-YL]-4-[(PYRIDIN-2-YLMETHYL)AMINO]PYRIDIN-2(1H)-ONE
IGF1R: ATL1101
IGF1R: Cixutumumab
IGF1R: Dalotuzumab
IGF1R: Picropodophyllin
IGF1R, GHR: Somatrem
IGF1R: Teprotumumab
IGF1R: rhIGFBP-3
IGF2R: Avalglucosidase alfa
IGF2R: Cerliponase alfa
IGF2R: Cipaglucosidase alfa
IGF2R: Mannose 6-phosphate
IGFBP3, RXRA, RXRG, RXRB, RARG, CYP26C1, RARA, PSG5, RARB: Alitretinoin
IGFBP3, INSR, IGF1R, IGF2R: Mecasermin
IGHA2: Dansyllysine
IGHE: Ligelizumab
IGHE: Omalizumab
IGHG1: (2-AMINO-3-PHENYL-BICYCLO[2.2.1]HEPT-2-YL)-PHENYL-METHANONE
IGHG1: 3-(10-methyl-9-anthryl)propanoic acid
IGHG1: 5-(PARA-NITROPHENYL PHOSPHONATE)-PENTANOIC ACID
IGHG1: 6-{4-[HYDROXY-(4-NITRO-PHENOXY)-PHOSPHORYL]-BUTYRYLAMINO}-HEXANOIC ACID
IGHG1: 9-(2-carboxyethyl)-10-methylanthracene endoperoxide
IGHG1: Biphenylalanine
IGHG1: Fluorescin
IGHG1: N-(P-CYANOPHENYL)-N'-DIPHENYLMETHYL-GUANIDINE-ACETIC ACID
IGHG1: N-[4-(4-nitrophenylphospho)butanoyl]-D-alanine
IGHG1: N-[4-(4-nitrophenylphospho)butanoyl]-L-alanine
IGHG1: N-{[2-({[1-(4-CARBOXYBUTANOYL)AMINO]-2-PHENYLETHYL}-HYDROXYPHOSPHINYL)OXY]ACETYL}-2-PHENYLETHYLAMINE
IGHG1: PARA-NITROBENZYL GLUTARYL GLYCINIC ACID
